# NONHSAG043149

Organism: Homo sapiens
Source: miEAA, NPInter precursor

microRNAs (9):
hsa-mir-122, hsa-mir-150, hsa-mir-191, hsa-mir-194-2, hsa-mir-222, hsa-mir-30c-1, hsa-mir-32, hsa-mir-320a, hsa-mir-421
